# cellular nitrogen compound biosynthetic process

Organism: Homo sapiens
Source: Harmonizome dataset GO Biological Process Annotations 2023
Set type: biological process
Association: gene-biological process associations from curated gene annotations
Measurement: association by literature curation

The chemical reactions and pathways resulting in the formation of organic and inorganic nitrogenous compounds. (Gene Ontology, GO_0044271)

Genes (33):
- GCHFR (GTP cyclohydrolase I feedback regulator)
- ACER3 (alkaline ceramidase 3)
- PM20D1 (peptidase M20 domain containing 1)
- SPR (sepiapterin reductase)
- ARG2 (arginase 2)
- ASAH2 (N-acylsphingosine amidohydrolase 2)
- DDAH2 (DDAH family member 2, ADMA-independent)
- SLC7A6 (solute carrier family 7 member 6)
- NOS3 (nitric oxide synthase 3)
- NOS2 (nitric oxide synthase 2)
- SPHK2 (sphingosine kinase 2)
- ACER2 (alkaline ceramidase 2)
- SPHK1 (sphingosine kinase 1)
- SPTSSA (serine palmitoyltransferase small subunit A)
- CYP1B1 (cytochrome P450 family 1 subfamily B member 1)
- GBA1 (glucosylceramidase beta 1)
- ABCA2 (ATP binding cassette subfamily A member 2)
- SPTLC1 (serine palmitoyltransferase long chain base subunit 1)
- SPTLC3 (serine palmitoyltransferase long chain base subunit 3)
- SPTLC2 (serine palmitoyltransferase long chain base subunit 2)
- SULT1A2 (sulfotransferase family 1A member 2)
- CPS1 (carbamoyl-phosphate synthase 1)
- ASAH1 (N-acylsphingosine amidohydrolase 1)
- MTARC2 (mitochondrial amidoxime reducing component 2)
- NQO1 (NAD(P)H quinone dehydrogenase 1)
- CYB5B (cytochrome b5 type B)
- AKT1 (AKT serine/threonine kinase 1)
- CYB5R3 (cytochrome b5 reductase 3)
- ACER1 (alkaline ceramidase 1)
- NOS1 (nitric oxide synthase 1)
- GCH1 (GTP cyclohydrolase 1)
- SPTSSB (serine palmitoyltransferase small subunit B)
- MTARC1 (mitochondrial amidoxime reducing component 1)

Link: http://amigo.geneontology.org/amigo/term/GO_0044271
